Organism: Bos taurus
Source: Gene Ontology annotations
Aspect: biological process
Evidence codes: IBA biological aspect of ancestor; IEA electronic annotation; ISS sequence or structural similarity

Genes annotated directly (2):
- UBR4 (ubiquitin protein ligase E3 component n-recognin 4): involved in, IEA
- RNF126 (ring finger protein 126): involved in, ISS; IBA

GO term: cytoplasm protein quality control by the ubiquitin-proteasome system
The chemical reactions and pathways resulting in the breakdown of misfolded proteins in the cytoplasm, which are targeted to cytoplasmic proteasomes for degradation.
Identifier: GO:0071629
Synonyms: cytoplasm-associated proteasomal ubiquitin-dependent protein breakdown; cytoplasm-associated proteasomal ubiquitin-dependent protein catabolism; cytoplasm-associated proteasomal ubiquitin-dependent protein degradation; ubiquitin-dependent catabolism of misfolded proteins by cytoplasm-associated proteasome
Parent terms: is a proteasome-mediated ubiquitin-dependent protein catabolic process; is a cytoplasm protein quality control; part of cellular response to misfolded protein
